# PMC11852889-cancers-17-00575.nxml-Table_2-Survival-Related_CLOCK_Genes_CLOCK

Organism: Homo sapiens
Source: Harmonizome dataset Rummagene Transcription Factor Associations 2026
Set type: transcription factor
Association: gene-transcription factor associations from automated text-mining of biomedical literature
Measurement: association by text-mining

Genes (21):
- AANAT (aralkylamine N-acetyltransferase)
- BHLHE40 (basic helix-loop-helix family member e40)
- BTRC (beta-transducin repeat containing E3 ubiquitin protein ligase)
- CLOCK (clock circadian regulator)
- CRY1 (cryptochrome circadian regulator 1)
- CRY2 (cryptochrome circadian regulator 2)
- CSNK1D (casein kinase 1 delta)
- DBP (D-box binding PAR bZIP transcription factor)
- FBXL15 (F-box and leucine rich repeat protein 15)
- FBXL3 (F-box and leucine rich repeat protein 3)
- FBXW7 (F-box and WD repeat domain containing 7)
- KCNMA1 (potassium calcium-activated channel subfamily M alpha 1)
- NFIL3 (nuclear factor, interleukin 3 regulated)
- NPAS2 (neuronal PAS domain protein 2)
- NR1D2 (nuclear receptor subfamily 1 group D member 2)
- PER1 (period circadian regulator 1)
- PER2 (period circadian regulator 2)
- RORA (RAR related orphan receptor A)
- RORB (RAR related orphan receptor B)
- TIMELESS (timeless circadian regulator)
- USP2 (ubiquitin specific peptidase 2)

Study: PMC11852889
